Gene list: oligodendrocyte development (GO:0014003)
Species: Danio rerio
Database: FishEnrichr library GO Biological Process 2018
Set type: genes annotated to a Gene Ontology biological process

Genes (19):
hmgcs1 gna12a si:dkeyp-41f9 olig2 plp1b gna13b prdm8 olig1 il7r plp1a gna13a aldh1a2 dync1h1 notch3 adgrg1 prdm8b pard3ab smo myrf
